Set: positive regulation of peptidase activity
Species: Homo sapiens
Database: Harmonizome dataset GO Biological Process Annotations 2023
Description: Any process that increases the frequency, rate or extent of peptidase activity, the hydrolysis of peptide bonds within proteins. (Gene Ontology, GO_0010952)
Link: http://amigo.geneontology.org/amigo/term/GO_0010952
Set type: biological process
Association: gene-biological process associations from curated gene annotations
Measurement: association by literature curation

Genes (26):
- APH1A (aph-1A gamma-secretase subunit)
- APH1B (aph-1B gamma-secretase subunit)
- CLDN3 (claudin 3)
- CLDN4 (claudin 4)
- CTSH (cathepsin H)
- CTSK (cathepsin K)
- CTSL (cathepsin L)
- CTSS (cathepsin S)
- CTSV (cathepsin V)
- DDRGK1 (DDRGK domain containing 1)
- GRN (granulin precursor)
- MAPK12 (mitogen-activated protein kinase 12)
- NCSTN (nicastrin)
- NDUFA13 (NADH:ubiquinone oxidoreductase subunit A13)
- PINK1 (PTEN induced kinase 1)
- PRELID1 (PRELI domain containing 1)
- PRSS22 (serine protease 22)
- PSENEN (presenilin enhancer, gamma-secretase subunit)
- PSME1 (proteasome activator subunit 1)
- PSME2 (proteasome activator subunit 2)
- PSME3 (proteasome activator subunit 3)
- RCAN3 (regulator of calcineurin 3)
- SERPINB3 (serpin family B member 3)
- TANK (TRAF family member associated NFKB activator)
- VCP (valosin containing protein)
- VSIR (V-set immunoregulatory receptor)
